GO term: semaphorin receptor activity
Species: Sus scrofa
Database: Gene Ontology annotations
Description: Combining with a semaphorin, and transmitting the signal from one side of the membrane to the other to initiate a change in cell activity.
Identifier: GO:0017154
Parent terms: is a transmembrane signaling receptor activity
Aspect: molecular function
Evidence codes: IBA biological aspect of ancestor; IEA electronic annotation

Genes annotated directly (3):
- MET (MET proto-oncogene, receptor tyrosine kinase): enables, IEA
- PLXNA1 (plexin A1): contributes to, IEA | enables, IEA; IBA
- TREM2 (triggering receptor expressed on myeloid cells 2): contributes to, IEA | enables, IEA

Genes annotated directly: enables, IEA; IBA (10):
- NRP1 (neuropilin 1)
- PLXNB3 (plexin B3)
- PLXNB1 (plexin B1)
- PLXNA2 (plexin A2)
- PLXNB2 (plexin B2)
- PLXNC1 (plexin C1)
- NRP2 (neuropilin 2)
- PLXNA3 (plexin A3)
- PLXND1 (plexin D1)
- PLXNA4 (plexin A4)
